Organism: Homo sapiens
Source: Rat Genome Database disease ontology annotations
Evidence codes: IAGP association of genotype and phenotype

Genes annotated directly (1):
- OBSCN (obscurin, cytoskeletal calmodulin and titin-interacting RhoGEF): IAGP from ClinVar; IAGP from ClinVar PMID:16199547; IAGP from ClinVar PMID:25741868; 3 more | susceptibility, IAGP from OMIM

Disease: Rhabdomyolysis 1
An autosomal recessive disorder characterized by recurrent episodes of rhabdomyolysis beginning in the teenage years. Conferred by homozygous or compound heterozygous mutation in the OBSCN gene on chromosome 1q42.
Identifier: DOID:9009351
Synonyms: RHABDO1; Rhabdomyolysis, susceptibility to, 1
Parent terms: is a Rhabdomyolysis
